# ZNF433-AS1

Organism: Homo sapiens
Source: Enrichr library lncHUB lncRNA Co-Expression
Set type: genes whose expression correlates most with the named gene across public RNA-seq samples
Resource: https://amp.pharm.mssm.edu/lnchub/

Genes (100):
CD160, SPDYE1, LRRC37A, SPDYE6, ARRDC5, ATP8B4, MPHOSPH9, EBLN2, ZNF808, C6orf163, NPIPB2, SPDYE21, NPIPB6, ZNF207, MDM4, ITGA4, NPIPB5, ADAT2, FAM186B, SPDYE16, ARL17B, ANKRD36B, ANKRD61, SEPTIN6, OGT,
TEC, TEX52, SEC31B, LYL1, POLG2, MACROH2A1, NCKAP1L, ZNF493, ANKRD36, TAS2R13, INO80D, ZNF69, CARD8, BTBD18, MIS18BP1, CERKL, NPIPB8, ATXN3, ZNF700, ZNF660, IKZF1, POU5F2, TAS2R46, PROX2, ZNF891,
NPIPB9, SPDYE3, LRRC37A2, ATG16L2, N4BP2L2, CCDC62, SPN, RASGRP2, NKTR, ZNF66, ZNF439, PAN3, SPDYE2B, HMBOX1, SPDYE2, HSH2D, ATAD5, ZNF852, ZNF26, ZNF433, ZGRF1, S100PBP, ZMYM6, NFE2, ZNF141,
RC3H1, SPDYE5, TNRC6B, GAB3, SPDYE9, SMIM8, RNASEH2B, ZNF506, ARL17A, RGL4, NUTM2G, AGO3, PARVG, C11orf21, TSSK4, SPDYE8, ANKAR, ZNF169, ZNF708, RSKR, OCLM, ARID1B, GCNT7, CNTRL, CCDC200
